Compound: AT-7519
Species: Homo sapiens
Database: DGIdb

Targets (21):
- CDK8 (cyclin dependent kinase 8): inhibitor; ChEMBL
- CDK12 (cyclin dependent kinase 12): inhibitor; ChEMBL
- CDK20 (cyclin dependent kinase 20): inhibitor; ChEMBL
- CDK4 (cyclin dependent kinase 4): inhibitor; ChEMBL, GuideToPharmacology
- CDK18 (cyclin dependent kinase 18): inhibitor; ChEMBL
- CDK6 (cyclin dependent kinase 6): inhibitor; ChEMBL, GuideToPharmacology
- CDK7 (cyclin dependent kinase 7): inhibitor; ChEMBL
- CDK19 (cyclin dependent kinase 19): inhibitor; ChEMBL
- CDK11B (cyclin dependent kinase 11B): inhibitor; ChEMBL
- CDK10 (cyclin dependent kinase 10): inhibitor; ChEMBL
- YES1 (YES proto-oncogene 1, Src family tyrosine kinase): DTC
- CDK1 (cyclin dependent kinase 1): inhibitor; ChEMBL, DTC, GuideToPharmacology
- CDK9 (cyclin dependent kinase 9): inhibitor; ChEMBL, GuideToPharmacology
- CDK13 (cyclin dependent kinase 13): inhibitor; ChEMBL
- CDK3 (cyclin dependent kinase 3): inhibitor; ChEMBL
- CDK17 (cyclin dependent kinase 17): inhibitor; ChEMBL
- CDK2 (cyclin dependent kinase 2): inhibitor; ChEMBL, DTC, GuideToPharmacology
- CDK5 (cyclin dependent kinase 5): inhibitor; ChEMBL, GuideToPharmacology
- CDK16 (cyclin dependent kinase 16): inhibitor; ChEMBL
- CDK15 (cyclin dependent kinase 15): inhibitor; ChEMBL
- CDK14 (cyclin dependent kinase 14): inhibitor; ChEMBL
